Disease: gray platelet syndrome
Species: Homo sapiens
Database: GenCC gene-disease validity submissions
Identifier: MONDO:0007686

Genes (1):
- NBEAL2 (neurobeachin like 2): definitive (autosomal recessive, ClinGen) PMID:21765411 PMID:21765412; strong (autosomal recessive, Labcorp Genetics (formerly Invitae)) PMID:20709904 PMID:21765411; supportive (autosomal dominant, Orphanet) PMID:21765411 PMID:21765412; strong (autosomal recessive, PanelApp Australia) PMID:21765411 PMID:21765412
